fluid transport
Homo sapiens, Harmonizome dataset GO Biological Process Annotations 2025

The directed movement of substances that are in liquid form in normal living conditions into, out of or within a cell, or between cells, by means of some agent such as a transporter or pore. (Gene Ontology, GO_0042044)

Link: http://amigo.geneontology.org/amigo/term/GO:0042044
Set type: biological process
Association: gene-biological process associations from curated gene annotations
Measurement: association by literature curation

Genes (19):
AQP10, AQP11, AQP2, AQP3, AQP4, AQP5, AQP7, AQP8, AQP9, CLDN18, DAAM2-AS1, MINDY4, MIPEP, NHERF4, NLRP3, PDPN, SLC26A6, SLC4A11, UPK3A
